Organism: Homo sapiens
Source: Harmonizome dataset Pathway Commons Protein-Protein Interactions
Set type: interacting protein
Association: protein-protein associations from low-throughput or high-throughput protein-protein interaction data
Measurement: association by data aggregation

Genes (126):
PPP3CA, CAMK2A, CACNA1B, FOXP3, TRPV3, ITPR1, ATP2B3, CACNA1D, SRI, TRPA1, PRKCE, ATP2B1, PRKCA, TRPC7, CACNB3, HDAC2, TRPM1, GSK3B, SUMO1, PARP1, TRPM2, HDAC5, RYR2, HTR3C, KAT2B,
MAPK3, TPCN1, YWHAQ, FKBP1A, HDAC4, CATSPER4, CALM1, CNGB1, PPP3R2, TRPV2, RELA, TRPC5, TRPV6, NUP214, TRPV5, PIAS1, CATSPER2, PPIA, CASK, CATSPER1, CACNA2D2, JAK3, CACNA1E, TRPM8, TRPV1,
OGT, XPO1, CATSPERG, MAPK14, CNGA1, MCOLN2, TRPM7, ORAI1, MCOLN3, RPS6KB1, CACNG4, TUBA1A, TRPC4, CACNB4, ATP2B4, PRKCB, MAPK10, TRPM3, PRKCZ, DAPP1, PPP3CB, PRKCI, CAMK2D, CATSPERD, CATSPERB,
GSK3A, UBE2I, TRDN, CACNA1A, ITPR3, PIM1, RPS6KA3, HTR3D, CACNA1C, CATSPER3, EP300, CSNK2A1, STIM1, MCOLN1, ATP2B2, GZF1, EGR2, RAN, RYR1, KPNB1, PRKACA, YWHAZ, PPP3R1, TRPC6, HNRNPA1,
PML, HTR3B, CLIC2, FKBP1B, HDAC3, HTR3A, ITPR2, EGR1, RACK1, SPI1, TRPC4AP, KPNA2, HDAC1, TPCN2, TRPV4, TRPM6, TRPC3, CACNG2, PPP3CC, RYR3, TRPC1, CACNA2D3, P2RX1, CACNB1, VAV2,
CACNB2

Set: NFATC1
nuclear factor of activated T-cells, cytoplasmic, calcineurin-dependent 1. The product of this gene is a component of the nuclear factor of activated T cells DNA-binding transcription complex. This complex consists of at least two components: a preexisting cytosolic component that translocates to the nucleus upon T cell receptor (TCR) stimulation, and an inducible nuclear component. Proteins belonging to this family of transcription factors play a central role in inducible gene transcription during immune response. The product of this gene is an inducible nuclear component. It functions as a major molecular target for the immunosuppressive drugs such as cyclosporin A. Multiple alternatively spliced transcript variants encoding distinct isoforms have been identified for this gene. Different isoforms of this protein may regulate inducible expression of different cytokine genes. [provided by RefSeq, Jul 2013] (NCBI Entrez Gene Database, 4772)
Link: http://www.ncbi.nlm.nih.gov/gene/4772
